# GTPase complex

Organism: Sus scrofa
Source: Gene Ontology annotations
Aspect: cellular component
Evidence codes: IEA electronic annotation

A protein complex which is capable of GTPase activity.

Genes annotated directly (3):
- KRAS (KRAS proto-oncogene, GTPase): part of, IEA
- RAB3GAP1 (RAB3 GTPase activating protein catalytic subunit 1): part of, IEA
- RAB3GAP2 (RAB3 GTPase activating non-catalytic protein subunit 2): part of, IEA

Further genes annotated to more specific terms (40):
GNG4, LOC100621431, RRAGA, GNAT1, GNA11, GNAI3, RRAGC, GPR88, GNG2, GNA15, GNB3, GNB4, GNAT3, GNA12, GNG11, GNG13, GNGT1, GNAI1, GNG8, LOC110255211, GNG14, GNAO1, GNAT2, GNAQ, A0A287ACS9,
GNG5, GNB2, GNAL, GNG3, GNB1, GNG10, GNG7, RRAGB, GNAZ, RRAGD, GNA14, GNAS, GNA13, GNAI2, GNG12

Identifier: GO:1905360
Parent terms: is a catalytic complex
Child terms with annotated genes: heterotrimeric G-protein complex (36); Gtr1-Gtr2 GTPase complex (4)
